Gene set: Round Ear
Species: Homo sapiens
Database: Harmonizome dataset DisGeNET Gene-Disease Associations
Link: https://www.disgenet.org/browser/0/1/0/C4021959
Set type: disease
Association: gene-disease associations curated from genetic association studies
Measurement: genetic association by data aggregation from genome-wide association and other genetic association studies

Genes (10):
- NALCN (sodium leak channel, non-selective)
- TNNI2 (troponin I2, fast skeletal type)
- TRIP12 (thyroid hormone receptor interactor 12)
- TPM2 (tropomyosin 2)
- MYH3 (myosin heavy chain 3)
- ERF (ETS2 repressor factor)
- ASXL2 (ASXL transcriptional regulator 2)
- TRPS1 (transcriptional repressor GATA binding 1)
- FBN1 (fibrillin 1)
- TNNT3 (troponin T3, fast skeletal type)
